mto1
Homo sapiens, Harmonizome dataset GeneRIF Biological Term Annotations

mitochondrial tRNA translation optimization 1. This gene encodes a mitochondrial protein thought to be involved in mitochondrial tRNA modification. The encoded protein may also play a role in the expression of the non-syndromic and aminoglycoside-induced deafness phenotypes associated with a specific mutation in the mitochondrial 12S rRNA gene. Multiple transcript variants encoding different isoforms have been found for this gene. [provided by RefSeq, Jul 2008] (NCBI Entrez Gene Database, 25821)

Set type: biological term
Association: gene-biological term associations from literature-supported statements describing functions of genes
Measurement: association by literature curation

Genes (3):
GTPBP3, MRPL41, MTO1
